Organism: Homo sapiens
Source: miEAA, GO Annotations indirect mature

microRNAs (11):
- hsa-miR-1236-3p
- hsa-miR-128-3p
- hsa-miR-1302
- hsa-miR-191-5p
- hsa-miR-216a-3p
- hsa-miR-3681-3p
- hsa-miR-4298
- hsa-miR-4648
- hsa-miR-4735-5p
- hsa-miR-4795-5p
- hsa-miR-6733-3p

microRNA set: cell death in response to oxidative stress (GO:0036473)
